Phenotype: increased thickness of the neuroectoderm
Species: Xenopus laevis
Database: Xenbase phenotype annotations
Description: An increase in the thickness of the neuroectoderm.
Identifier: XPO:0103917
Synonyms: thickened neuroectoderm

Genes whose perturbation gives this phenotype (2):
- numbl.L (numb homolog-like L homeolog): morpholino injection PMID:24125469
- numbl.S (numb homolog-like S homeolog): morpholino injection PMID:24125469
